# PMC7064337-elife-51373-supp1.xlsx-MTF2 Targets shCTR-List Of 2011 Genes Marked By MTF2 ChIPseq In Control Conditions shCTR MTF2

Organism: Homo sapiens
Source: Enrichr library Rummagene transcription factors
Set type: gene sets mined from supplementary tables of open-access papers
Resource: https://rummagene.com/

Genes (1678):
SOWAHB, NSMAF, CACNA1C, PHTF2, VIT, CACNA1B, GDA, PAX2, GTF2A1, URAD, GAB1, IGFBP3, CR2, KCNK1, ALX4, NEDD1, PTCHD1, ZBTB16, FARS2, IFT80, FHOD3, KCNK4, MAD2L2, CCDC177, JAK1,
SCRT1, HMX2, WDR70, CFAP43, SND1, SVEP1, LINGO1, FYB1, SPNS2, STXBP5L, AMPH, ABCC5, DISC1, ATP6V1C2, ATP2C2, DLX3, NKAIN3, FGD6, PCDHA13, SPEF2, P4HA3, EVA1A, NOL4, NIPBL, QPCT,
INA, PRR16, PPM1E, DSCC1, FCHSD2, ARHGEF7, TRPC4, CREB5, COL19A1, ZFHX4, EBF2, NPNT, TMEM151B, ADCY2, PAX3, PDGFA, VWA2, SLC4A8, DNAJC25, SCG3, ISM1, KCTD1, PRKCH, SCRT2, HRK,
PTPRN2, ST3GAL1, PRUNE2, PRKCA, ETS1, PTK2, BTAF1, CPA6, FGR, TIMM23, SYNDIG1L, NDUFAF5, SOX14, IMMP2L, DBX1, TTC23L, MAFA, TAF4B, SNCAIP, CDH23, KIAA1328, GRID1, GPHN, SERTM1, NRIP1,
NCOA5, ADGRA1, ZNF521, SLK, DUOX1, TTC9B, POGLUT3, DHH, OLIG2, TNFSF15, CTAGE4, TLE4, KCNMA1, MYO5A, SLC25A26, MME, RBBP8, SLC45A2, SLC24A2, DCAF10, DLC1, KIF26A, FRMD3, SYT14, CFAP77,
LRP4, USP30, THBS4, SPRR2B, N4BP1, PROX1, PDE3A, CHRNA4, PRIMA1, ZFPM2, FLT4, TBC1D1, OVOL2, HECW1, ACHE, ESPN, RTN4RL2, FKTN, KCNA7, ADTRP, BMI1, DTX1, GSX2, MYL12B, FAM20A,
FLRT2, TC2N, ATL1, MAPK4, CDH22, PLCXD3, NFATC1, WTIP, RYR3, TLX3, CAPSL, TAFA4, INSM1, KCNJ4, SHISA8, ULBP2, ATXN7L1, SIL1, DPYSL4, RSPO3, PTH2, HAND1, SRD5A2, IKZF1, LEKR1,
CDK13, SEMA5B, EGFL6, NDRG4, MAMDC2, HYLS1, RUNX2, CLPB, ELMOD1, GGTA1, REEP1, FAM184B, GFI1, CTAGE1, TTLL11, IL20RA, SLFN12L, SEMA6A, ITGA1, CELF2, HPGD, RECK, IFTAP, OR4D1, GRIK2,
SHISA7, FAM3C, TPM3, MED13L, PEX5L, PPP1R9A, RNF111, PLEKHA8P1, PPARGC1A, GTF2E2, CXCL14, PDE11A, ZCCHC7, KL, ACKR3, RYR1, EBF1, ATAD2B, MAML2, TMEM74B, CBX8, GDF7, MYLK, LRRN4, TBX1,
IL20RB, GOLPH3, CD38, FBXL16, PDGFRA, FOXP2, BTBD9, ASAP1, DENND2A, DLX1, NKX2-2, S100A10, SOX21, TSLP, PCSK9, PDE4D, ASIC4, ABR, OPRD1, C2CD4A, MCTP1, OTUD7B, YAP1, MIA3, CHMP4C,
ITK, FRMD4B, ESRRG, BNC1, RXRB, CDH13, PTPN5, BCL11B, DENND5B, BICDL2, PLA2G7, DHX57, BCL9, TBCEL, NAV2, WFDC1, PAX6, FAM13C, ZIC5, FLT3, IGF2BP1, LIFR, LRMDA, LCP2, ULK4,
LRP2, CDKAL1, ANKRD42, SLC6A4, CADPS2, MYO18B, JSRP1, AOPEP, CADM3, RNF39, SFRP5, SLC30A3, CLIC5, GNG2, PCDHA3, IQSEC2, MYO5B, CALCR, MPZL1, TMEM200A, PROC, MEGF10, LELP1, OTOP3, PKHD1L1,
GRIN2B, NRG2, SHC3, WNT16, FAM120B, BARHL1, ELOVL2, RUSC2, ZMYND11, CRABP1, SLC44A5, CRTAC1, MSX2, SULT4A1, TOX3, RSF1, PSMA1, CECR2, ARID5B, ST14, SLC38A1, CYP19A1, PARM1, LRRC10B, SOX8,
RPAP3, AASS, ST6GALNAC5, ARB2A, DIAPH1, SLC25A48, TINCR, PRKD1, RASGRF2, PKIA, WNT5A, RNF128, TFDP2, CDK17, IHH, ADARB2, GADL1, GLP1R, JAKMIP3, SCHIP1, FKBP5, APC2, NIPSNAP3B, RAB3C, CARNMT1,
SMYD3, SHE, ARNT2, RGMA, HMX1, ADAMTS20, CCK, NKX3-2, IQGAP2, MAST4, RFX4, KCND3, EFEMP1, H3C14, PIANP, PKP4, DPF1, TMEM232, CPZ, HMG20A, RALY, CEP120, EGR3, RAI2, TRIM9,
EFNA3, WDR41, HERC1, LEF1, PKNOX2, TMEM178A, GAREM1, ICOSLG, CALY, COL2A1, SOX3, TTLL5, REL, ZNF622, OPRL1, TCHHL1, SEMA5A, CCDC192, BTG4, COL4A2, SMIM35, KCNQ1, COG5, ACOXL, AKAP13,
HERPUD2, BRWD1, GATA5, UACA, MAP7, OGFR, FNDC1, SLC7A2, PTGER3, ELMO1, RIMS1, DTNB, XKR4, RNF43, PAMR1, VAV3, LY75, PPFIA1, PLCE1, CDC42EP5, RHBDL3, PLEKHA8, DNAI1, ARNT, OXGR1,
RBFOX3, CLTC, TP73, DOCK10, SART3, MC5R, CDX2, NPW, SCARF2, CELF5, NUMB, KANK3, TRIM67, FAM81A, DSC2, NIPAL2, NEUROG3, PALM2AKAP2, PAIP1, SLC9A3, FBXO34, SMOC1, CCNK, GRIN3A, UNC13B,
HLA-DQB1, SLC8A1, PTPRZ1, FRMD4A, PGM1, FGF20, IL17D, B4GALT6, LAMA3, SCGB3A1, FEV, CDH12, PGM5, TMTC2, HCN4, CORIN, CD5L, MYRFL, ELL2, SYNJ1, OTUD7A, PLXNA4, ASB4, B3GNT7, TSHZ1,
DST, RBKS, LY75-CD302, KANSL1, ZFR, LCE6A, METTL3, ALOX5, TNXA, LPP, AMER3, FOXF2, PHF20L1, MAT2B, PCDHA4, KLF15, HPSE2, INHBA, SLC9A9, FDXR, EXOC3L2, FST, DDAH1, TRIM24, CPEB3,
KAT6B, STXBP4, SRCIN1, EPHX3, LHX4, ARHGEF3, APLP2, TNIK, ACACA, NSG1, EPB41L4A, GALR2, SYNE1, SATB1, ARHGAP20, NPAS1, POU3F2, SWT1, FAM13A, NPR1, PUS3, TEX14, KCNH1, FCRL5, DTX4,
INSRR, BACH2, PRRG4, FRMPD1, SGCZ, FLI1, FGFR3, CYRIB, REV3L, CRHR1, LBX1, PDZD4, MUC5AC, C6, ARHGEF26, KIF5C, TEKT3, HTR7, SLC12A5, IRX5, ARX, CNR1, CDH20, RIMS2, ANKS1B,
LGR5, CFAP65, SCAF4, YPEL4, PIK3R1, OSTF1, OPCML, CRPPA, WNT6, DNAJC25-GNG10, ADAMTS8, C2CD4B, C2CD3, ZBTB10, OR1N2, HOMER1, GNA14, CXXC5, CPED1, TRIB2, PCSK1, NKX1-2, MARK1, ADCY8, PBX3,
FGF3, EGLN1, AARS2, CNIH3, CCKBR, BUB3, AMZ1, LRGUK, CORO2B, DLGAP4, CHST9, FMN2, HAPLN1, FMO5, SLC10A7, PLAC9, DGKI, CSGALNACT2, PTPRB, CHRNA3, APBB2, FAM168A, DRC5, CHRFAM7A, MSI1,
FBXO4, DUOXA2, CITED1, SLC25A53, GRIK1, MROH9, BMP2, PTPN21, FGF14, POC1B, LMF1, PRSS23, TLR2, OXCT1, NRP2, ARHGAP42, ABLIM1, BHLHE41, SHISAL2B, KIAA1614, GATA3, TAFA2, GAS1, INPP4B, GJB6,
MTMR2, RAP1GAP, ZBTB41, UCHL5, COL5A3, FGF12, TMEM170B, LRCH3, PPP2R2B, ZBTB1, ZNF277, VRK2, TRPM3, HMCN1, NKX2-3, DPF3, MBNL3, ZSWIM6, RASA2, DCLK1, PYHIN1, EPHA8, LMO1, COX10, OVCH2,
CD1D, MAN1C1, NCOA7, RFTN1, PELI2, LPL, WNT11, MED12L, ONECUT3, PYGM, RBP4, JPH3, BMP4, TPK1, CAV2, HAPLN2, PTCHD4, TSPOAP1, NOTUM, MECOM, CIITA, CFAP300, ONECUT2, SLC16A12, PCDHA5,
PTGR3, KANK4, LYPD6B, OXR1, RTN1, KCNK12, LMO7, SLC1A2, SKOR1, SKP2, IFT81, CDK5R2, LRRK2, FAM91A1, RASAL3, DLG1, GCLC, ATP2B2, DCBLD1, PAX5, PSD2, STRN, VAX1, METAP1D, CAMTA1,
GPATCH2L, SPATA18, RIPK4, TAOK3, SKOR2, PROK2, TRIM36, MMP16, NTRK1, KDM7A, PDLIM5, RGL1, PBX1, MYB, ZNF469, PIK3CD, IDUA, ANK3, ESRRB, RAD21, DNAH11, HSPA12B, SSTR2, GALNT9, SLC30A2,
TMC1, RTN4RL1, HHAT, ISLR2, VCAN, GJD2, NKAIN2, PTPDC1, MDGA2, LBH, KCNJ6, NEUROG1, CA4, PKIB, BMPER, MAML3, TPGS2, RGS7BP, MCC, NR5A2, PDE8B, STAU2, GNAO1, RORA, DNER,
TBC1D31, ARHGAP26, COCH, TPBGL, SLC6A1, SLC6A20, CTXND1, EFNB2, TLX2, HMCN2, PCDHA11, FZD8, REEP5, TAF2, IRAG2, OSMR, SACK1B, NPHS2, GRM8, FNBP1, VPS13B, BAMBI, PPP3R1, CCDC50, WNT1,
GPM6B, ARHGAP5, IL12RB2, SYTL2, GFRA2, RPF1, CDH18, ORC5, GSDMC, PDE1B, SDK2, CADM1, TMPRSS2, AIG1, ZNF423, CHL1, ENAH, COMP, NOTO, CTAGE15, LDAH, KCNS2, SHTN1, USH2A, DLG3,
NMNAT2, DENND1A, DIP2B, MAN1A1, ANO9, SH3RF2, SPRR2F, MINAR1, GJB2, ERFE, LCORL, PLCH2, CTDSPL, WNT9B, ST7, FRYL, DNAJC22, SRP68, SESTD1, UNCX, DUSP26, EZH2, DLGAP1, SYT6, THSD4,
GJC3, MED27, KCNK2, SLC35D3, CNTN1, DOCK4, PSD, FBXO39, ADRA1A, SSH2, SLX4IP, PSME3IP1, ENTREP1, ATG2B, HES5, DAAM1, TENM2, GRIN2C, PRRX1, NEUROD4, SGK3, TSPEAR, ACBD6, DSP, CACNB4,
ARID4A, CTNNA1, BABAM2, XKR6, GRM4, BSX, CEP112, CABP1, ZEB2, ILDR2, ATF3, SLC35F4, GDNF, FOXB2, DUSP4, VSX1, MROH2B, CBX2, CPLANE1, DACT1, PAG1, METTL24, HMX3, SLC39A11, ALK,
HDAC9, TMEM123, PLAAT5, SMIM13, PCDHA7, DOC2B, RARB, TNFRSF19, PAPPA, DDR2, SLC35F1, MAGI2, IGFBP7, CASR, GJA1, CRADD, CCND2, GNAQ, OLIG1, ZDHHC17, ROR1, IGSF11, ITFG1, KIAA0825, DICER1,
PCDHA6, RUNX1, TMOD2, HES3, CSGALNACT1, RAX, MYH11, CACNA1E, NTSR1, NPR3, ADGRA2, NPAS3, CLDN5, CHD1L, DOCK2, SPRR2A, PDZD2, SLC2A12, PRLR, PCSK5, SIGIRR, PIP5K1B, FERMT2, MKLN1, TARS1,
APCDD1, NEO1, NEUROG2, KCNAB1, TCHH, VSNL1, NTNG2, THUMPD2, RASGRP2, TRPS1, PCDHA2, PTH1R, KCNK10, COL8A1, CSNK2A1, NUDT21, STMN3, GCGR, RIPOR2, TMEM59L, SLFN13, SYT1, TDRD7, PHF21B, CEMIP2,
ALKAL2, SCTR, XKR7, MACIR, ATP13A5, ECPAS, FAM174B, POU4F3, SLC40A1, TMEM233, ITGA2, PGR, F13A1, MS4A15, MLIP, HR, CAMK2D, PGBD5, LGR6, COMMD1, TRIM71, LGR4, SLC32A1, INHBB, HOATZ,
ADCYAP1R1, SOX18, ABCA13, SOX5, FBXL17, ADGRE1, HYDIN, GRHL2, DUSP8, EXOC6, PTGER4, FGF9, GNAL, SLC18A1, RHOBTB1, PTPRR, ANO1, DOCK1, CUBN, TMEFF1, SHC4, CYP26A1, PIK3CA, LYST, SLC15A1,
TCF4, BMP6, DLL1, MSRB3, KCNN3, GBX1, STK39, JAZF1, MKX, PLXNC1, KCNQ2, ULBP1, MYL12A, CRY1, GSC, INSYN1, HSF2, CADPS, WDR35, RAB37, NCKAP5, TMEM229A, ZKSCAN8, JARID2, NUBPL,
FSCN2, MNDA, CLDN10, BAZ1A, CUX2, DTNA, GNAS, GMDS, RFX6, FOXP1, CRLF1, GUCY1A2, KCNMB2, FOXN4, ADAM22, LINGO3, SLC35F3, HECW2, GLRA1, RAI14, ENTREP2, SYPL2, EN2, KCNJ15, CALD1,
DUT, COL15A1, GXYLT2, FOXC1, KLK4, CHD6, HECTD1, PAK1, MAN2A1, KLHL14, PRKG1, SMARCE1, KCNJ2, GIMAP7, CACNA1A, TM6SF1, POU6F2, KLHL32, DRAXIN, MAPRE2, RAD51B, SLC8A3, TTC6, ATXN7, SELENOV,
BCL2, MAP6, EPB41L4B, STMND1, TTN, PREP, NREP, RFLNA, AMER2, DUOX2, RNF169, SOX2, C1QTNF2, PCLO, STK33, CACNA2D3, ITIH5, FGF8, ACACB, HEY1, PRDM13, GALNT10, PAPPA2, LPAR1, RBMS1,
ME3, CEBPA, PRDM6, BPNT2, PLAGL1, SV2B, PRKG2, WDR19, BMP7, COLEC10, EPHB3, SGMS1, PPP2R2C, APBA1, ANO2, LNX1, PRDM1, NEUROD2, SYT2, RPH3A, ADAMTS12, THADA, MMP25, ARL15, SPRR2D,
NTN4, NBEA, RNLS, RUNX1T1, EMX1, RNF130, ARMH4, BCAS3, EIF4A2, CCDC112, FAM47E, SLC7A14, HERC4, PTPRM, TMEM181, COMMD3-BMI1, KSR2, IL7, SAMD4A, CXCR4, ANKIB1, DYNC1I1, NEFL, RELN, SLFN11,
MACROD1, TPD52, LHX5, ZCCHC12, CCDC85A, STMN2, CFDP1, STK3, FAM47E-STBD1, PRDM12, TRAPPC9, FBN2, VWA5B2, JAM3, SMTNL2, HTR4, FUT8, KCNN1, CHST8, IGFL3, SH3TC2, ITGBL1, SAMD3, SCNN1B, STAT4,
AGAP2, PHYHIPL, RDH8, LHX9, ATE1, DLGAP3, C8orf44-SGK3, HGF, SLAMF6, MEIS3P2, PARD3, PCDHA9, MIA2, EGLN3, CMPK2, MIPOL1, TBL1XR1, CHGB, CTNNA3, PDE1C, SMC6, L1CAM, SIPA1L1, DRGX, CACNA1H,
GHR, AFTPH, VPS13D, KLF12, FGF18, INSYN2A, BMPR1B, CAMK4, LRRC28, SLC35G1, CRIM1, CAV1, MEIS3, RGS17, CDK14, PPP1R13L, BEND6, FAM131B, MAP3K21, SIM2, PRR35, C7, NRN1, PRKAB2, TNFRSF11B,
SLC16A8, LKAAEAR1, RASGEF1B, KCNQ3, SH2D3C, ANKS1A, PRKCQ, FAM217B, NRCAM, IQUB, NLN, MARVELD3, CRHR2, FOXI3, DSCAML1, HABP2, ATF7, TMEM179, LYPD1, IGFBP2, AXIN2, RIC3, KLK10, DMRT3, IRF8,
KCNA2, MET, TLX1, HELT, DNAH8, TMEM255A, NKAIN1, PHACTR1, HOXD8, CFAP54, KCNK13, ARMH3, SPON1, GARNL3, CHRM4, SPOCK2, TIPE3, FBXO38, TNR, EFHD1, SPTLC3, LRRC4B, WNT7A, GATA4, MYO1B,
PRR18, TUBA8, SLC26A4, WRAP73, MTUS2, CHRNA7, SETD7, LHFPL3, CCDC149, PAX4, JMJD1C, CEACAM21, ADAMTS6, UNC5A, SUGCT, TXNDC16, SNAP91, ADAMTSL3, CYP4F22, RORB, SAMD12, FSTL4, FOXQ1, WSCD2, CYP26B1,
SHH, LINC02210-CRHR1, GLRB, MS4A3, OSBPL6, SYNE2, UGT3A2, PDE7A, IGFBP5, BEND4, CACNG2, ACADL, KRT77, KCNIP1, AIM2, ADAMTS9, HUNK, PTPRU, DNAJC5B, LRRC8D, COL4A1, MEGF9, DNAH5, SLC25A21, AGXT2,
PCDH1, PRKAA1, NEK7, MPP7, EYA4, PTHLH, ZBTB7C, AP1M2, EXOC6B, ZNF804B, ABCG1, PAH, TRH, ALKAL1, ANO6, HMGA2, LAD1, ZNF503, SAMD11, SEMA6C, MSANTD3-TMEFF1, ZCCHC18, SPRR2G, APCS, FAM110C,
INVS, CABP7, TMOD1, H3C15, GOLIM4, CNTN2, SCUBE1, GYG1, FGFR2, LHX6, PDZRN4, COL11A2, THRB, CEP290, LCOR, FXYD6P3, CACNG4, IL15, ARID3C, TASOR2, BLMH, DPYSL5, UNC13A, SPIRE1, HIC1,
PCDHA8, ANKRD34C, GRIK5, NALF2, OGFRL1, RAD21L1, NGFR, NIN, MDFIC, SP8, CRYBA2, RCSD1, RABGAP1L, FAM162B, TPP2, CATSPERZ, VEPH1, CPVL, PANK4, KCNQ5, ULBP3, NNMT, RSPO1, ZNF507, ESRP1,
SLC39A8, CAMK2B, CBFA2T3, TRIM31, MAEL, AAMDC, FSTL1, SNTB1, STRBP, DDHD1, POU4F1, DEFB123, GSPT2, LIMCH1, IKZF3, AHR, GNE, HS6ST3, EBF3, ERMP1, TOPORS, IGFL2, ITGB8, CENPF, RANBP17,
CTTNBP2, L3MBTL4, DNTT, SLC8A2, PRR5L, ARHGEF12, SV2C, MXI1, SDR16C5, ABO, SLC1A3, MARCKS, CPEB4, LTBP1, AMN, LHX3, OTP, TNPO3, LMX1B, GLI3, CHST1, BCL11A, STX3, ADAMTS19, ERG,
GSG1L, PRORP, KLHL3, RASGRF1, BEGAIN, EXT1, MEIS3P1, ABHD12B, IGF2, HTRA3, TIPARP, EML6, MAL2, NFASC, LCLAT1, TSC22D2, ZNF831, RNF8, CHRD, USP25, BCAT1, FMN1, ROBO3, BNC2, CTAGE6,
DROSHA, RAG2, H3C13, ABHD3, C1QTNF7, PCDHA10, CNTN5, ESR1, LIPG, MRPS28, RICTOR, IGFL4, CAMKMT, CTAGE8, SP4, GPR149, TTLL9, CHD5, CNPY1, WNT8B, BASP1, STRIP2, MNX1, ZNF827, DBX2,
SLC7A8, SLC26A3, TSHZ2, MAP4K5, ERBIN, FOXN2, TIMM23B, LTK, LHX2, SLC30A8, ANO4, OR6X1, CLVS1, GRIP1, BHLHE40, PDE4DIP, SPRR2E, SKAP2, FOXA2, PLXND1, PDE2A, NPTX2, JPH1, DUOXA1, TUBB2B,
TTBK2, DUSP15, SDK1, WDR20, PYGL, FAXC, PCBP3, WNT3A, SEZ6L, MAPKAP1, SLC26A1, WDR86, ADCYAP1, ZNF704, FMOD, AMH, ANTXR1, PVALB, TPH2, PCDH8, SOX7, NPL, OLIG3, EMX2, FCRL3,
NR3C2, IRX3, ZNF365, LMBRD2, PAX7, HAS2, SLFN12, SGIP1, TRIO, LDLRAD4, TNXB, NPTX1, TRPM6, EMILIN2, HTR1B, CBX4, ST6GALNAC3, OR8B12, TGS1, MEIS2, NRXN2, SSBP2, CDK6, NSUN2, FRMD6,
BARX1, TNFSF8, HEY2, WDR36, DMBT1, SIDT1, ARHGAP9, CYP24A1, F5, SLC2A13, NLGN1, RGS6, IPMK, ASCL4, THPO, FRY, NAV3, RAB27A, COL9A3, KCTD16, ADAMTS16, IGF2BP3, TMEM178B, VRK1, HCK,
PLXNA2, SCNN1G, SGPL1, TRMT5, MERTK, BAALC, CTNND2, MAP2K4, NNT, GPR153, KIF1A, PROM1, MMP24, SPOCK1, CSNK2A3, EFNA5, C9, SYK, FER1L6, FREM3, IQCJ, STUM, GREB1L, SLC26A5, DGKG,
APP, S1PR1, CACNA2D1, MPPED1, FOXL2, CARMIL1, FXYD6, AKAP6, FEZF2, C2CD4C, SLC7A10, FOXB1, EGFR, SLC44A1, CTAGE9, EFCAB5, SULF2, KIF21A, GARIN2, IL1RAP, PROKR2, SPATA16, ID4, PNPLA5, PCDHA1,
ARPIN, GABBR2, TJP1, PANK1, VGLL2, TLN2, DSG2, TDP1, MSX1, IQCJ-SCHIP1, LIN7A, OVOL1, MNAT1, NIPSNAP3A, ATXN1, NCALD, HOXD13, UGT3A1, MDH1, MIER3, SORBS1, HLA-DQB2, HS3ST6, ABHD17B, APBB1IP,
TBC1D12, RXFP3, PPM1L

Study: PMC7064337
